Organism: Homo sapiens
Source: Enrichr library Rummagene transcription factors
Set type: gene sets mined from supplementary tables of open-access papers
Resource: https://rummagene.com/

Genes (10):
ADRB2, ATP2B1, GNAI1, MAP2K2, PPP2R1B, PRKACB, RAPGEF1, RHOA, SGCD, SLC25A5

Set: PMC3102637-1471-2105-12-99-S2.XLSX-11 Sigpathways In AA P 0 001-Unnamed 54 TEAD1
Study: PMC3102637
